# protein localization to actin cytoskeleton

Organism: Xenopus tropicalis
Source: Gene Ontology annotations
Aspect: biological process
Evidence codes: IBA biological aspect of ancestor

A process in which a protein is transported to, or maintained in, the location of an actin cytoskeleton.

Genes annotated directly: involved in, IBA (4):
filip1 filip1l cttnbp2nl luzp1

Further genes annotated to more specific terms (2):
- ush1c (USH1 protein network component harmonin)
- anks4b (ankyrin repeat and sterile alpha motif domain containing 4B)

Identifier: GO:1903119
Synonyms: protein localisation in actin cytoskeleton; protein localisation to actin cytoskeleton; protein localization in actin cytoskeleton
Parent terms: is a protein localization to cytoskeleton
Child terms with annotated genes: protein localization to microvillus (2)
